# cGMP biosynthetic process (GO:0006182)

Organism: Danio rerio
Source: FishEnrichr library GO Biological Process 2018
Set type: genes annotated to a Gene Ontology biological process

Genes (9):
- npr1a (natriuretic peptide receptor 1a)
- npr2 (natriuretic peptide receptor 2)
- gucy2g (guanylate cyclase 2g)
- gucy2f (guanylate cyclase 2F, retinal)
- gucy2d (guanylate cyclase 2D, retinal)
- gc2 (guanylyl cyclase 2)
- gucy2ca (guanylate cyclase 2Ca)
- si:ch73-139e5
- si:dkey-37g12
